GO0043010 camera type eye development
Mus musculus, miEAA, miRWalk GO mature

microRNAs (26):
mmu-miR-362-5p, mmu-miR-124-3p, mmu-miR-297a-5p, mmu-miR-24-3p, mmu-miR-375-3p, mmu-miR-19b-3p, mmu-miR-30e-5p, mmu-let-7b-5p, mmu-miR-34b-5p, mmu-miR-15a-5p, mmu-miR-9-5p, mmu-miR-136-5p, mmu-miR-219a-5p, mmu-miR-181a-5p, mmu-miR-7b-5p, mmu-miR-301b-3p, mmu-miR-17-5p, mmu-miR-106b-5p, mmu-miR-26a-5p, mmu-miR-146a-5p, mmu-miR-340-5p, mmu-miR-149-5p, mmu-miR-20a-5p, mmu-miR-223-3p, mmu-miR-425-5p,
mmu-miR-190a-5p
